Microtus yuldaschi: curated Gene Ontology annotations
Source: UniProt-GOA
Evidence codes: ISS sequence or structural similarity

mitochondrial inner membrane (cellular component, GO:0005743)
- MT-CYB (Cytochrome b): located in, ISS
